Organism: Homo sapiens
Source: miEAA, miRPathDB GO Biological process mature

microRNAs (7):
- hsa-miR-199a-5p
- hsa-miR-146a-5p
- hsa-miR-135a-5p
- hsa-miR-133b
- hsa-miR-21-5p
- hsa-miR-126-3p
- hsa-miR-133a-5p

microRNA set: vasoconstriction
